PFOCR Pathways 2023
Organism: Homo sapiens
Source: Enrichr
Each entry lists genes read from a pathway figure of a published paper.

PMC6396338 F6: MAVS, STAT2, IRF3, TYK2, TLR3
PMC3047798 F1: SIAH1, USP15, APC, TNKS, LRP6, LRP5
PMC3048376 F5: IL10, IL6, STAT3, TGFA, IGF1, MTOR
PMC3048826 F12: SRC, IL10, TLR9, RAC1, HMGB1, TNF, ICAM1, CDC42
PMC7140647 F5: PAK1, SYK, NCR1, HLA-C, MICA, MICB
PMC2797318 F2: LEF1, BMPR2, APC, SMAD4, SMAD1, LRP6, LRP5, DKK1
PMC2430503 F1: IRS1, ERBB2, ERBB3, IGFBP3, MTOR, EGFR
PMC3049838 F3: GSK3B, APC, WNT3A, CTNNB1, LRP5, CCN5, WNT3
PMC3051261 F11: NPR1, RPS6, MLST8, RICTOR, EIF4E, MTOR
PMC3901996 F2: STAT1, STAT3, TAL1, IL6R, GRB2, HCK, SOS1, JAK2
PMC3056800 F7: GDA, GMPR, GMPS, ASL, AIDA, GC
PMC4808760 F6: APOM, APOC3, APOA1, RPE, APOA2, PREP, APOE, APOA4
PMC3508196 F1: KIT, ERBB2, MYC, FOS, NF1, PTEN, MTOR, EGFR
PMC7414235 F1: ACE2, CCL25, ACE, CCR9, MTOR
PMC3058986 F8: FLT1, PIGF, RAC1, RACK1, VEGFB
PMC5949363 F7: BCR, CD40, IL21, SYK, ICOS
PMC3060380 F1: SMAD3, SMAD2, SMAD4, LTBP3, TLL2, TLL1, FSTL3, ACVR2B
PMC3060494 F6: MSH6, TOPBP1, MSH2, ATR, ATRIP
PMC3060774 F3: BPTF, SOX2, MBD3, NANOG, CHD1
PMC3060778 F4: NEU3, GAL3ST1, HEXB, ST8SIA6, A4GALT, B4GALT6
PMC3060875 F3: SP1, JUN, CCL7, CCL20, FOS
PMC3061041 F1: POLE, CYLD, FADD, PVR, TAB2, EGFR
PMC3061395 F10: EGR1, STAT3, TYK2, TYR, IL13RA1, JAK2
PMC3061571 F2: APC, PLK1, CDC26, CDH1, CDC20, CHFR
PMC3061884 F7: OCLN, PPP3CC, PAK2, FNTA, PSMD2, SMAD7
PMC3061884 F9: CARD11, RPL30, DBNL, TRAF4, SMARCE1, TEK, YWHAZ, NSMAF
PMC3061960 F5: CARD11, BCR, RELA, IRAK1, BCL10, IRAK4, TLR4, MALT1
PMC5483997 F1: SMAD5, SMAD4, ID1, SMURF2, SMURF1, SMAD1, RHO
PMC3062664 F1: IRS1, IRS2, AKT1, PTEN, FYN, PDK1, CBL
PMC3064222 F9: ATF1, CCKAR, STAT3, ATF1-PS, C3, JAK2
PMC3064559 F3: AICDA, MYD88, TRAF5, TRAF6, IRAK1, IRAK4, TRAF2
PMC5003378 F9: MYD88, TOLLIP, TRAF6, IRAK1, REL, IRAK4, CD14
PMC3064890 F4: ATM, BRCA2, EMSY, ATR, ATRIP
PMC3064890 F5: PCNA, ATM, BRCA2, EMSY, ATR, ATRIP
PMC3065471 F3: MAF, FTL1-PS2, FTL, CAT, UBB, OGT
PMC7195637 F6: SMAD3, RICTOR, DEPTOR, MTOR, FOXP3
PMC3065826 F1: GALT, GAL, MGAT5, MGAT2, MGAT1, EGFR
PMC3689841 F1: GAB2, GAB1, PTEN, GRB2, PDK1, SHE
PMC3067333 F5: EDA, G6PD, PHB1, PDHA1, G6PDX, PDHB, HPR, PTS
PMC3069496 F1: AGO4, AGO2, AGO3, DROSHA, AGO1, DGCR8, CCR4
